Relations of Homo sapiens THBS2 in curated interaction databases, through Pathway Commons

THBS2 interacts with AP1G2 (IntAct/BioGRID) [PMID 28514442, 33961781]; B3GLCT (IntAct/BioGRID) [PMID 28514442, 33961781]; CFTR (IntAct) [PMID 26618866]; DPY19L1 (IntAct/BioGRID) [PMID 28514442]; DPY19L3 (IntAct/BioGRID) [PMID 28514442, 33961781]; EDEM2 (IntAct/BioGRID) [PMID 28514442, 33961781]; FGF2 (IntAct) [PMID 19818485]; FOXF2 (IntAct/BioGRID) [PMID 28514442, 33961781]; ITGA4 (HPRD) [PMID 11980922]; ITGB1 (HPRD) [PMID 11980922]; MMP2 (BioGRID/HPRD) [PMID 10900205]; MMP9 (BioGRID/HPRD) [PMID 10900205]; PIGA (IntAct/BioGRID) [PMID 28514442, 33961781]; PPP1R21 (IntAct/BioGRID) [PMID 28514442, 33961781]; THBS1 (IntAct/BioGRID) [PMID 28514442, 33961781]; THBS3 (HPRD) [PMID 1459996]; ZNF696 (IntAct/BioGRID) [PMID 28514442, 33961781]; ZWINT (IntAct/BioGRID) [PMID 28514442, 33961781].
THBS2 is in a complex with ITGA4 (CORUM) [PMID 11980922]; ITGB1 (CORUM) [PMID 11980922].